Organism: Homo sapiens
Source: DisGeNET, all sources
Class: Finding

Score 0.1 to 0.3 (8):
COL11A1, GJA1, GRIA3, BRF1, FARS2, ANKRD11, TBC1D24, VPS13B

Disease: Macrodontia of permanent maxillary central incisor
UMLS: C1835095
